# ATRX

Organism: Homo sapiens
Source: Harmonizome dataset MSigDB Cancer Gene Co-expression Modules
Set type: co-expressed gene
Association: gene-gene associations by co-expression of genes across collections of microarray samples
Measurement: gene expression by microarray or RNA-seq

alpha thalassemia/mental retardation syndrome X-linked. The protein encoded by this gene contains an ATPase/helicase domain, and thus it belongs to the SWI/SNF family of chromatin remodeling proteins. This protein is found to undergo cell cycle-dependent phosphorylation, which regulates its nuclear matrix and chromatin association, and suggests its involvement in the gene regulation at interphase and chromosomal segregation in mitosis. Mutations in this gene are associated with an X-linked mental retardation (XLMR) syndrome most often accompanied by alpha-thalassemia (ATRX) syndrome. These mutations have been shown to cause diverse changes in the pattern of DNA methylation, which may provide a link between chromatin remodeling, DNA methylation, and gene expression in developmental processes. Multiple alternatively spliced transcript variants encoding distinct isoforms have been reported. [provided by RefSeq, Aug 2013] (NCBI Entrez Gene Database, 546)

Genes (211):
PCGF1, HNRNPL, EP400, PAX9, TBCE, FDXR, GPR15, GRIP2, SLC24A1, SEC62, MT4, IKBKE, COX6A2, PCF11, GPATCH8, PDXDC1, MICAL3, POLA1, ZNF500, LSM1, ZNF292, IGBP1, FIG4, TMEM94, PIK3CB,
ERC1, CETN3, ATP6V0A2, CMA1, GCFC2, YAF2, UBE4B, TTLL5, REV3L, KIAA0586, CYP11A1, SLC25A11, RSRP1, MIA2, POLR2K, PLEKHB1, ZNF592, TTI1, TNFRSF25, NCKIPSD, UTRN, DNAJC16, SNX4, IRF2, CEP135,
PHF10, TCF12, ITIH4, MC2R, SIK3, LPGAT1, CPSF4, SH2B1, KAT8, AMFR, KRT86, PEX3, GLE1, INSIG2, NEK9, KANK2, ZNF271P, MTX1, CHD3, FRYL, KLHL18, RERE, PAXIP1, PPP1R3D, ADH5,
VAMP4, PIAS2, MARCHF6, RFC5, DIMT1, LTN1, TLN2, PIGR, CACNB2, MSH3, PAFAH1B1, JRK, PHF21A, ST13, C1orf216, CLP1, NFYB, RAP1A, CHD9, BPHL, AGPS, DPT, HTR7, NR3C1, NFX1,
LEPROTL1, GOLGA3, PARN, PPP5C, MC5R, ATRX, LTBP4, MSX1, SSTR5, MSL3, MUTYH, EIF5B, CALCOCO1, SLC4A3, PIK3C2A, SULT2B1, IPCEF1, CEP350, KDM3B, CDYL, BAHD1, ERCC2, CLPX, ESR1, ECE2,
INPP5E, AIMP1, DOK1, KRT33A, SEC31A, MLN, SMG1, SLC6A11, BRCA1, ZBTB22, IMPA1, KAZN, SPRED2, AQP5, SPAST, RPS6KB2, FOSL1, GSK3B, KLHDC10, EXTL3, SCAMP1, CYP4F12, CDK13, GRIK5, COLQ,
MGA, SYNJ2, FNTB, WDR62, TRIM27, NR2C1, MRE11, KANK3, ADCY3, DNA2, RBBP8, NUMB, FANCG, CAMK2G, IL13, RNF14, PPIL2, ENTREP1, NKRF, SS18, SPEF1, KLHL20, SLC16A5, ZNF133, TMEM11,
UBR2, NRTN, CLOCK, NMT1, TAF2, SMC5, TMCC1, TPR, SLC2A1, BRD1, PIGB, TBX5, SLC30A3, RUNX1, POU6F2, ZNF32, BTD, NFRKB, PSMF1, POP4, ARHGAP12, RASSF1, DTNA, MFN1, HOXD4,
WIPF2, CSTF3, TBC1D22A, GTSE1, FAM8A1, BCL2, TAF5L, RB1, SEZ6L, HTR4, PIGF

Link: http://www.broadinstitute.org/gsea/msigdb/cards/MORF_ATRX
